DYNLT1 (Homo sapiens): relations recorded in MSigDB transcription factor motif sets

DYNLT1 has its expression controlled by IRF1; LEF1; NRF1.